Organism: Schizosaccharomyces pombe
Source: Gene Ontology annotations
Aspect: molecular function
Evidence codes: IEA electronic annotation

Genes annotated directly: enables, IEA (9):
- dpp1
- dpp2
- isp6 (vacuolar serine protease Isp6)
- krp1 (kexin)
- mmp1 (endopeptidase catalytic subunit)
- mmp2 (endopeptidase catalytic subunit)
- ppp16 (acylpeptide hydrolase)
- psp3 (serine protease Psp3)
- tpp2 (tripeptidyl-peptidase II Tpp2)

Further genes annotated to more specific terms (11):
kex1, rbd4, lon1, rbd2, cpy1, rbd1, rbd3, sec11, sxa2, htr12, htr11

GO term: serine-type peptidase activity
Catalysis of the hydrolysis of peptide bonds in a polypeptide chain by a catalytic mechanism that involves a catalytic triad consisting of a serine nucleophile that is activated by a proton relay involving an acidic residue (e.g. aspartate or glutamate) and a basic residue (usually histidine).
Identifier: GO:0008236
Parent terms: is a peptidase activity; is a serine hydrolase activity
Child terms with annotated genes: serine-type endopeptidase activity (16); serine-type exopeptidase activity (4)
